ZNF562 (zinc finger protein 562)
Homo sapiens, ChEA3 tissue library, brain

Content: genes co-expressed with the factor in samples of this tissue

Co-expressed genes (300):
HTN1, ZC3H11D, KLRD1, CYSLTR1, KYNU, FAM241A, AKR1B15, PARP15, CFAP69, WDPCP, TMEM212, TIGD1, AL023806.1, FRK, GADL1, CLN5, CCDC125, RPAP2, MORC4, GALR1, TCAF2, ZNF471, KCNE4, ERVW-1, ZSCAN30,
RDH16, XAF1, TMEM182, TPH2, MIPOL1, ASTN2, ASB3, ODF2L, FSIP2, CFLAR, LDHAL6CP, MYLK3, SFT2D2, C4BPB, ADAM32, SHISA9, LINC02898, OPHN1, SULT1B1, ACOT11, ABCC9, RP11-749H20.3, SHPRH, HELB, NOPCHAP1,
EPPIN, TRAPPC3L, BLOC1S6, REXO1L1P, TOGARAM2, TMEM45A, INTU, TECRL, FBXO15, FCRL5, FAM228B, ARHGAP15, CCDC122, APOL4, RP11-153M7.3, AP002962.1, SPATA6L, NEDD4, RASEF, ABCA9, ORC4, ATP10B, NXNL2, ANKRD20A19P, OLA1P3,
SLC22A25, ATP9B, AC008072.1, RP11-307A17.2, REL, TBC1D8B, SLFN12L, CTD-2554C21.2, POTEC, CFAP54, RP11-124L9.2, CSPG4P12, PCDHA4, ACSM2A, WTIP, KPNA5, KIR3DX1, ABCA6, RGPD5, RP11-536C10.3, ALPK1, B4GALNT2, HTN3, DELEC1, CYB5R4,
LCLAT1, ADAMTSL3, ANKRD10, HLA-DQA1, FMO5, CYP3A5, RP11-455G16.1, PUS7L, RP1-76C18.1, RP11-568K15.1, EIF4E, ZNF638, CAPS2, TRPM7, ANKRD36BP2, KIAA1328, IGFL4, NIBAN3, TEX35, ANKRD36C, PATE4, OPRM1, TNRC6B, CCDC30, MPV17L,
CHD9, EYS, PDE6A, INTS6, RP11-484L7.2, MDM4, SPTLC3, GSTO2, ACSM2B, SZT2, ADH4, BAZ2B, GBP4, DYNAP, CYB5R5, SLC14A2, IKZF3, SOD2, DNAJC10, KCNK6, AGO3, ATXN3, TCF23, CTCFL, HTRA4,
MYOM3, HNRNPA1P54, ZNF292, ZNF670-ZNF695, ADGRF1, SLC30A2, ABO, CCDC169, CA5B, POLR2J3, ZNF37A, KMT2C, HSD17B2, SCART1, TOR1AIP2, ANKRD36, DMTF1, KLF8, UGGT2, RP11-10O17.1, N4BP2L2, PCMTD1, SHC4, GLB1L3, CCDC144A,
PPIP5K2, POU5F2, APOL6, C4orf36, EFCAB6, RP5-1000K24.2, MCTP2, RP11-453N18.1, C8orf34, ZNF891, RNF125, NPAP1, OCLN, PPP1R12A, RP11-74M13.4, ZNF793, ANKLE1, REV3L, FTO, SERPINA10, LHFPL5, ALG11, TFPI, VPS13B, WHAMMP2,
IYD, CCDC90B, EFCAB3, ZNF519, MRPL42, ZNF286A, ACTR3C, C2CD3, FYB2, BMS1P1, TNFRSF9, RP11-526A4.1, PHC3, RANBP17, AL365202.1, MCOLN3, ASB4, TPTEP1, REDIC1, ANKRD36B, TMC2, UGT1A1, ZNF451, ARID1B, RP11-386I23.1,
MAB21L3, TTN, WHAMMP3, PLEKHA5, THUMPD1, RPS6KA5, TBC1D32, CCDC66, NOS1, TMEM236, PKD1L2, PHIP, STRN3, CPN2, AASS, CFAP221, CHP2, ZNF644, AEBP2, TP53BP1, SREK1, PLA2G7, GSG1, SHISAL2A, PTBP2,
MMS22L, CDKL1, ZNF382, POU2AF1, GTF2IP7, ADGRD2, FNIP1, SDCCAG8, OPRD1, ZNF493, CNKSR3, ZNF37BP, GABPB2, SRSF6, CRACR2A, CCL28, GOLGA2P5, TRPS1, SULT1C5P, TAC4, F2RL3, CDC42BPA, KIAA2012, DNAH7, CRBN,
ZNF417, ZDHHC15, SPN, ZNF587, AC073333.1, KMT2E, RBM28, INO80C, WFDC1, KCNA7, TBC1D8, AMD1P4, RP11-203I2.2, FBXO48, MTRFR, TRA2A, SNTG1, GCSAML, TMEM33, PGBD2, CPLANE1, ALG10B, STK3, RP11-9J18.1, HCAR1
